Phenotype: abnormal kidney collecting duct morphology
Species: Mus musculus
Database: Mouse Genome Informatics, Mammalian Phenotype annotations of single-gene genotypes
Description: any structural anomaly of the kidney ducts lined by simple cuboidal epithelium that collect urine from the distal convoluted tubules, merge and become larger as they descend from the renal cortex into the medulla, and respond to vasopressin and aldosterone to regulate water, electrolyte and acid-base balance; each cortical collecting duct joints with other ducts to make a medullary connecting duct, which eventually drains into a papillary duct, emptying urine into the renal pelvis for drainage into the ureter
Identifier: MP:0004754
Synonyms: abnormal collecting tubule morphology; abnormal kidney collecting tube morphology; abnormal kidney collecting tubule morphology; abnormal renal collecting duct morphology; abnormal renal collecting tube morphology
Parent terms: is a abnormal kidney morphology
Child terms with annotated genes: dilated kidney collecting duct (25); abnormal papillary duct morphology (5); abnormal kidney collecting duct epithelium morphology (10); kidney collecting duct atrophy (2); abnormal kidney collecting duct number (2)

Genes whose perturbation gives this phenotype (22):
- Ptgs2 (prostaglandin-endoperoxide synthase 2): Ptgs2<tm1Jed>/Ptgs2<tm1Jed> PMID:7477380
- Col4a1 (collagen, type IV, alpha 1): Col4a1<tm1.1Ics>/Col4a1<tm1.1Ics> PMID:26260163
- Prickle1 (prickle planar cell polarity protein 1): Prickle1<tm1.2Asw>/Prickle1<tm1.2Asw> PMID:25190059
- Wnt9b (WNT family member 9B): Wnt9b<tm1.1Amc>/Wnt9b<tm1.1Amc> PMID:16054034
- Pkd1 (polycystin 1, transient receptor potential channel interacting): Pkd1<tm1.1Pcha>/Pkd1<tm1.1Pcha> PMID:23064367
- Dlg5 (discs large MAGUK scaffold protein 5): Dlg5<tm1Vv>/Dlg5<tm1Vv> PMID:17765678
- Mocos (molybdenum cofactor sulfurase): Mocos<em2(IMPC)Ics>/Mocos<em2(IMPC)Ics> PMID:35372998
- Wdpcp (WD repeat containing planar cell polarity effector): Wdpcp<cys40>/Wdpcp<cys40> PMID:24302887
- Akap11 (A kinase anchor protein 11): Akap11<tm1.2Jsco>/Akap11<tm1.2Jsco> PMID:27402760
- Dchs1 (dachsous cadherin related 1): Dchs1<tm1.2Irv>/Dchs1<tm1.2Irv> PMID:21303848
- Gpc3 (glypican 3): Gpc3<tm1Fil>/Y PMID:11180950
- Ret (ret proto-oncogene): Ret<tm1Cos>/Ret<tm1Cos> PMID:8114940
- Mocs2 (molybdenum cofactor synthesis 2): Mocs2<tm1(KOMP)Vlcg>/Mocs2<tm1(KOMP)Vlcg> PMID:27138983
- Rhcg (Rh family C glycoprotein): Rhcg<tm1Tigm>/Rhcg<+> PMID:23281477; Rhcg<tm1Tigm>/Rhcg<tm1Tigm> PMID:23281477
- Mmp17 (matrix metallopeptidase 17): Mmp17<tm1Ski>/Mmp17<tm1Ski> PMID:21347258
- Fat4 (FAT atypical cadherin 4): Fat4<tm1.1Hmc>/Fat4<tm1.1Hmc> PMID:18604206
- Stag1 (STAG1 cohesin complex component): Stag1<Gt(P099A04)Wrst>/Stag1<Gt(P099A04)Wrst> PMID:22415368
- Itga3 (integrin alpha 3): Itga3<tm1Jak>/Itga3<tm1Jak> PMID:8951069
- Kl (klotho): Kl<m1Anu>/Kl<m1Anu>
- Igf2bp1 (insulin-like growth factor 2 mRNA binding protein 1): Igf2bp1<Gt(OST33739)Lex>/Igf2bp1<Gt(OST33739)Lex> PMID:15121863
- Cep290 (centrosomal protein 290): Cep290<Gt(CC0582)Wtsi>/Cep290<Gt(CC0582)Wtsi> PMID:24946806
- Fryl (FRY like transcription coactivator): Fryl<Gt(Ayu21-T312)Imeg>/Fryl<Gt(Ayu21-T312)Imeg> PMID:29409347

Further genes annotated to more specific terms (32):
Fgf7, Ca2, Pkd2, Foxd1, Dzip1l, Grn, Ank3, Akr1b1, Dlg1, Cntrl, Uox, Ilk, Nek8, Arhgdia, Hsd17b2, Cd63, Nphp3, Foxi1, Tfcp2l1, Pcca, Pkhd1, Agt, Sctr, Os, Invs,
Egfr, Umod, Aqp2, Vamp8, Mks1, Aprt, Slc4a4
